# spermatogenic failure 60

Organism: Homo sapiens
Source: Rat Genome Database disease ontology annotations
Evidence codes: IAGP association of genotype and phenotype

A spermatogenic failure that is characterized by male infertility due to nonobstructive azoospermia that has material basis in homozygous or compound heterozygous mutation in the TERB1 gene on chromosome 16q22.1.

Genes annotated directly (1):
- TERB1 (telomere repeat binding bouquet formation protein 1): IAGP from ClinVar; IAGP from OMIM; IAGP from ClinVar PMID:25741868

Identifier: DOID:0112355
Synonyms: SPGF 60; SPGF60
Parent terms: is a autosomal recessive disease; is a spermatogenic failure; is a azoospermia
